Organism: Homo sapiens
Source: Harmonizome dataset DepMap CRISPR Gene Dependency
Set type: cell line
Association: gene-cell line associations by sensitivity of cell line to gene knockdown
Measurement: relative cell proliferation

Genes (470):
HLA-DRA, SLC6A14, RAB30, PPARGC1A, SENP2, PDZRN4, KMT2C, OR5M1, ZNF133, OTOL1, TRPM1, JCAD, CRYBA2, HDAC11, SLC12A4, CCDC190, CORO7, OR2AE1, CCL18, LRRC3, NEURL1B, TSSK1B, UBE2D2, AKR1B1, P2RX3,
OR11H4, PRSS12, LRP5, ERF, TCP11L1, SCOC, LONRF2, ST8SIA3, HSF2, POGK, PCK2, CD83, TRIM50, ZDHHC12, SMC1B, ZBTB32, BLZF1, KRTDAP, CYP2F1, HDAC2, CATIP, ZNF583, C1orf74, ZNF837, GSTM4,
MMP14, MAP7D1, CCDC124, DUSP8, PCDHA3, PHF3, PYDC1, PCLAF, ANXA8, WNT7A, TMIGD3, RGR, NECTIN2, DHCR24, CNTNAP3, HIC1, OR2M2, TLCD2, ETV3L, SPMIP8, MAP6, ZDHHC22, CMTM5, ZNF680, MTRF1,
F3, EPHA1, FKBP8, APOOL, MPP3, SLC7A8, KMT2E, CUL7, CDH18, ABCD1, PAQR8, BCAT2, RFX4, SENP7, DCTPP1, CARMIL3, SAMD4A, VSTM2A, OLFM3, TREML2, CCNG1, FBXW8, RHBDD1, THUMPD1, RFXAP,
CCL23, PRKX, KCNK15, HELB, DHDH, CASP6, DIRAS3, CMTM4, ANKRD30B, DEPTOR, KDM6B, EPB42, PRKACG, PLA2G1B, CNKSR1, TSLIG2, TRPM6, KPNA7, C10orf105, ZNF573, MOV10, PEAR1, MYH7, ASPRV1, DNAJC2,
CEBPG, SLN, AP1G2, CD1D, LRFN1, DNASE1, TXNDC9, NKAPD1, PHF2, ARHGAP27, DNAAF2, ZNF213, CA5B, LEMD3, NECAP1, HCN3, BBS1, HDAC4, TSHB, PYGO2, IL6ST, PHYHD1, REC8, LGI2, CAMK2D,
OR56A1, ZPLD1, SLC18A3, PITPNM3, FIGLA, RHOC, RAB3IP, NPAS4, TKTL2, MT1M, SPMAP1, NEMF, TENT4B, TLCD3A, SLC17A2, NEK9, KCNJ4, KCNA2, GABRG3, PGPEP1, CNP, MOG, EPO, TLX3, AKAP13,
CEP89, FTMT, ZNF793, DYRK2, CHST4, PCDH20, NUAK2, RCN1, PYHIN1, KHSRP, ONECUT3, RNASE2, PLEKHM3, GZMB, EIPR1, LELP1, CT47B1, F11R, SULT2B1, LTB4R, ATRN, ATP5MGL, PEX14, FABP7, SIM1,
DUS4L, IRF1, CIP2A, KLF9, MYH6, KCTD2, COL22A1, USP15, SSH3, EVI5L, SLC5A8, GNA11, MATCAP1, ACOX2, OR4C15, CCDC90B, ROBO2, OPA3, MUC12, ALDH2, PTBP2, C11orf68, ANKRA2, ABCB10, CAPNS2,
TINAGL1, GJC1, RNF175, CPVL, DOLPP1, TENT5B, STK16, SIAH1, CERS4, FGF18, MBD2, RBP4, SLC22A17, CRK, UBXN1, ECT2L, MCPH1, GTF2IRD1, FAM124B, MIB1, DTD1, RPS6KA4, MAGED1, OR13C8, HNF1B,
SLC9D1, NDUFV3, ATP2A3, RCBTB2, FOXD4L5, ANK3, UPP1, PLIN4, AEBP1, GSTM1, CHPF, CEP104, CGGBP1, TBX1, EDEM1, TMC1, ABCA8, SLC17A8, UBE2Q1, SLC17A1, FRAT2, DYSF, CRTC2, ZNF423, GUCA1B,
KCNQ2, PLSCR2, SVIL, ANXA5, MICOS13, MYF5, OR4S2, ZFAND5, SH3RF2, SLC29A3, CCDC191, ARSL, FOXN2, SCN4A, GGNBP2, ASH2L, PDZD8, UROC1, LRRC49, POC1A, CABP2, NSG1, BCL7A, VWA2, PCDHGA4,
TMEM38A, ZSWIM5, PTOV1, PRDM13, CHID1, RASL10A, LTB4R2, SCP2, ZBTB38, THPO, SCT, RTN2, WDFY4, TBL2, NAT8, POU2F1, STOX1, B4GALNT3, CRY2, USP38, SPOP, MORC1, POU4F2, SHC1, PGAM2,
DPM3, NOS2, CFAP73, LRIF1, TAGLN3, CEP290, DRC1, ACADVL, IRF9, RECQL, FMOD, KDM5B, ZCCHC7, BICDL2, PSRC1, COL9A1, OR4C11, MGRN1, PRM2, TMEM278, NCALD, DPP8, MKRN1, ADCY4, OR5AS1,
PGAP3, S100A1, HGFAC, ASF1B, CCT6B, MAP1LC3C, RAX, ADCK5, RRBP1, SLC16A4, MPDU1, GPT2, PSAT1, PKP1, EGFR, ZC3H7B, H3C6, HVCN1, PCARE, NR0B1, MICU2, KSR2, RNF181, HAGHL, ARID1A,
CCDC180, LAMA4, KBTBD4, FKBP1A, SSR2, DPM2, GSK3B, ARHGAP33, JAK1, SCP2D1, SPATA31A7, METTL24, RAD54L2, SMPD4, UAP1, HMGCLL1, GMEB2, GPR174, IGDCC3, AGAP9, OR8H3, KCNK7, CCKAR, OR5L2, CDH22,
ESYT1, JMJD4, TEDDM1, CD160, DDX19B, ADCY3, VPS13C, KRTAP10-1, DDX19A, PTDSS1, TNS3, LCE3D, ABHD17C, TEKT5, ATXN7L2, FHOD1, DCAF8L1, ONECUT2, PKD2L1, SPATA31A1, BPGM, PCDHGA8, GDF1, PGM3, NPR2,
DIDO1, CYS1, CALB2, SPMIP7, DNAH12, HSD17B4, MYH15, TRIM27, LPO, SLC25A12, ACAA2, ALX1, NFE2L3, CEACAM5, DNASE2, CDC50A, SMG9, COG2, SHF, TRAM2, KRTAP12-4, NIPA2, FERMT3, MDM4, AKNAD1,
CLK2, LHFPL6, ITIH3, NKX2-2, MYH8, H1-2, SACK1E, HOXB9, GOLGA8M, TRAPPC6A, EFCC1, ACSL3, SEC24D, DOCK9, RNF103, TUBG2, PSENEN, FUNDC1, SRI, KCTD14

Gene set: CORL105
Lung Adenocarcinoma cell line (Cancer Dependency Map)
Link: https://depmap.org/portal/cell_line/ACH-000161
